Appendix
Homo sapiens, Enrichr library Human Gene Atlas

Set type: genes expressed above or below average in a tissue or tissue sample
Resource: http://biogps.org/downloads/

Genes (127):
LOC100272228, SMAD3, SANBR, ZNF510, OR51I2, MYH11, ZFY, LIN54, GJA10, ATP11C, OR7D4, NKAPD1, DST, NF1, CGNL1, TAF1B, GARNL3, PKHD1, SNTB2, BLTP3B, H2AC16, UGT2B17, ADGRB3, RP3-402H5.2, CCDC30,
LINC00312, NR1I2, OR4K17, OR4A5, RDH11, RASSF9, UTP25, MEG3, CYRIB, AIFM2, CD163, SPAG1, LOC127602, HELQ, PTPN11, GP6, TSBP1, PIK3R4, CPSF6, HAUS5, DOCK9, SLC39A2, FMO6P, HOXD11, TBC1D8B,
ZMYM6, COLEC10, LTBP1, ANK2, STAG3L4, CLEC4E, HACD2, GABRG1, CIC, BCO2, GSTA1, DMD, KDM4A, DNAH17, NOCT, EPS15L1, ERAP1, LRRTM4, MAS1, SMG6, LOC391257, BUB1, WDR87, OR1G1, OR52K1,
AGTR2, ZNF286A, SKP1P1, UTY, PDE3B, ZNF702P, CDNF, CHRNA5, ABCA10, SLC5A8, OR4X1, IL22RA2, ANKRD26, TRPC3, CSMD3, DSEL, SOS2, ADGRV1, CLCN5, FANCB, LOC86614, MRTFA, KRTAP4-4, KCNJ14, RPL13,
ZNF529, TMC7, MPP7, PAH, SBNO1, PEAK1, NCKAP1, LOC441204, ZRANB3, MGC10600, RHOBTB3, CD164L2, NIPAL1, NPY5R, RNASEH2B, TRPM3, LOC100293553, POLDIP3, HTR1F, OR52B4, CENPI, RARB, GRAMD1C, NUP88, VPS37A,
RPS6KA6, ZNF197
